# Phototransduction

Organism: Mus musculus
Source: miEAA, KEGG mature

microRNAs (26):
mmu-miR-10a-5p, mmu-miR-1192, mmu-miR-1195, mmu-miR-1199-5p, mmu-miR-139-5p, mmu-miR-1a-3p, mmu-miR-296-5p, mmu-miR-298-5p, mmu-miR-3076-3p, mmu-miR-3082-5p, mmu-miR-3089-5p, mmu-miR-324-3p, mmu-miR-344d-3p, mmu-miR-344e-3p, mmu-miR-3470a, mmu-miR-363-5p, mmu-miR-410-3p, mmu-miR-466m-3p, mmu-miR-466o-3p, mmu-miR-495-3p, mmu-miR-5135, mmu-miR-654-5p, mmu-miR-709, mmu-miR-759, mmu-miR-7b-5p,
mmu-miR-876-5p
